normal reactive oxygen species level during stationary phase
Schizosaccharomyces pombe, PomBase single-locus phenotype annotations

A cell phenotype in which the amount of reactive oxygen species (ROS) measured in a cell that is normal (i.e. indistinguishable from wild type) during stationary phase.

Identifier: FYPO:0008005
Synonyms: normal reactive oxygen species level in stationary phase; normal ROS level during stationary phase; normal ROS level in stationary phase
Parent terms: is a normal level of substance in cell

Genes whose perturbation gives this phenotype (1):
- rpb9 (DNA-directed RNA polymerase II core subunit Rpb9): rpb9-1-74 (partial_amino_acid_deletion, Not assayed or wild type, microscopy) PMID:35618649
